# antiphospholipid syndrome

Organism: Mus musculus
Source: Rat Genome Database disease ontology annotations
Evidence codes: IMP mutant phenotype; ISO sequence orthology

An autoimmune disease that is characterized by recurrent venous or arterial thrombosis and/or fetal losses associated with characteristic elevated levels of antibodies directed against membrane anionic phospholipids (anticardiolipin).

Genes annotated directly (14):
- Apoh (apolipoprotein H): ISO PMID:24642748
- Ccl5 (C-C motif chemokine ligand 5): ISO PMID:26283469
- Cd4 (CD4 antigen): treatment, IMP PMID:7914411
- Cd40lg (CD40 ligand): ISO PMID:16188945
- Crp (C-reactive protein, pentraxin-related): ISO PMID:17014014
- H2-Aa (histocompatibility 2, class II antigen A, alpha): ISO PMID:11157139
- H2-Ab1 (histocompatibility 2, class II antigen A, beta 1): ISO PMID:11157139
- H2-Eb1 (histocompatibility 2, class II antigen E beta): ISO PMID:11157139
- Pf4 (platelet factor 4): ISO PMID:26283469
- Plat (plasminogen activator, tissue): ISO PMID:16320350
- Pparg (peroxisome proliferator activated receptor gamma): ISO from CTD PMID:28182703
- Ppbp (pro-platelet basic protein): ISO PMID:26283469
- Proc (protein C): ISO PMID:25196808
- Rasgrp1 (RAS guanyl releasing protein 1): ISO from ClinVar PMID:25741868

Identifier: DOID:2988
Synonyms: Anti Phospholipid Antibody Syndrome; Antiphospholipid Antibody Syndrome; antiphospholipid antibody syndromes; anti phospholipid syndrome; APS; Hughes syndrome
Parent terms: is a autoimmune disease of cardiovascular system; is a syndrome
